Curated Gene Ontology annotations of one organism
Evidence codes: IDA direct assay

phosphonopyruvate hydrolase activity (molecular function, GO:0033978)
- pphA (Phosphonopyruvate hydrolase): enables, IDA PMID:12697754

Organism: Variovorax sp. Pal2
